cell junction
Mus musculus, Gene Ontology annotations

A cellular component that forms a specialized region of connection between two or more cells, or between a cell and the extracellular matrix, or between two membrane-bound components of a cell, such as flagella.

Identifier: GO:0030054
Parent terms: is a cellular anatomical structure
Child terms with annotated genes: synapse (2040); anchoring junction (791)
Aspect: cellular component
Further genes annotated only to more specific terms: 2440
Evidence codes: IBA biological aspect of ancestor; IDA direct assay; IEA electronic annotation; IMP mutant phenotype; ISO sequence orthology; ISS sequence or structural similarity; TAS traceable author statement

Genes annotated directly (38):
- Dlg4 (discs large MAGUK scaffold protein 4): located in, IDA (part of embryo endoderm) PMID:21920314; IDA (part of embryo mesoderm) PMID:21920314
- Cttn (cortactin): located in, ISS; ISO; IEA
- Pard6a (par-6 family cell polarity regulator alpha): located in, TAS; ISO
- Arhgap21 (Rho GTPase activating protein 21): is active in, IBA | located in, ISO
- Ocln (occludin): located in, ISO; IEA
- Actn1 (actinin, alpha 1): is active in, IBA | located in, ISO
- Ceacam1 (CEA cell adhesion molecule 1): located in, ISS; ISO
- Cdh5 (cadherin 5): located in, IDA PMID:19635461
- Kcna1 (potassium voltage-gated channel, shaker-related subfamily, member 1): located in, IDA PMID:8046438
- Afdn (afadin, adherens junction formation factor): located in, IDA PMID:15509704; ISO
- Pkp2 (plakophilin 2): located in, ISO; IEA
- Fer (FER tyrosine kinase): colocalizes with, ISS; IEA; ISO
- Gja1 (gap junction protein, alpha 1): located in, IDA PMID:15601660; IEA; ISO
- Rap1a (Rap1a member of RAS oncogene family): located in, IDA PMID:19635461
- 4930486L24Rik (RIKEN cDNA 4930486L24 gene): located in, ISO; IEA
- P2rx6 (purinergic receptor P2X, ligand-gated ion channel, 6): is active in, IBA | located in, IEA; ISO
- Ptprr (protein tyrosine phosphatase receptor type R): is active in, IBA | located in, IEA; ISO
- Hmcn2 (hemicentin 2): located in, IDA (part of lens) PMID:17015624
- Sptbn4 (spectrin beta, non-erythrocytic 4): is active in, IBA | located in, IEA
- Hmcn1 (hemicentin 1): located in, IDA (part of lens) PMID:17015624
- Rtn4 (reticulon 4): located in, ISO; ISS
- Pard3 (par-3 family cell polarity regulator): located in, IDA PMID:19540120; ISO
- Dnm2 (dynamin 2): located in, ISS; ISO
- Amotl2 (angiomotin-like 2): located in, IDA PMID:24806444
- Dmd (dystrophin, muscular dystrophy): located in, IDA PMID:25139234
- Tenm2 (teneurin transmembrane protein 2): located in, ISS; IEA
- Cldn1 (claudin 1): located in, TAS | part of, IDA PMID:21983942
- Bbln (bublin coiled coil protein): located in, IMP PMID:33857431; ISO
- Kdf1 (keratinocyte differentiation factor 1): is active in, IBA | located in, IDA PMID:24075906
- Tjp2 (tight junction protein 2): located in, IDA (part of lower jaw molar epithelium) PMID:12507281; IDA (part of lower jaw molar dental lamina) PMID:12507281; ISO
- Dlg1 (discs large MAGUK scaffold protein 1): located in, IDA (part of embryo endoderm) PMID:21920314; IDA (part of embryo mesoderm) PMID:21920314; IEA; ISO
- Kdr (kinase insert domain protein receptor): located in, IDA PMID:19635461
- Cldn19 (claudin 19): located in, IDA (part of metanephros) PMID:16427635
- Fat1 (FAT atypical cadherin 1): located in, IDA PMID:15148305; IDA PMID:17500054
- Crb2 (crumbs family member 2): located in, IDA PMID:26404741
- Jcad (junctional cadherin 5 associated): located in, IDA PMID:21884682
- Dlg2 (discs large MAGUK scaffold protein 2): located in, IDA (part of embryo endoderm) PMID:21920314; IDA (part of embryo mesoderm) PMID:21920314
- Tjp1 (tight junction protein 1): located in, IDA (part of metanephros) PMID:16427635; IDA (part of crypt of lieberkuhn) PMID:21411630; IDA PMID:21884682; ISO

Genes annotated directly: located in, ISO (86):
Abca7, Aqp4, Arhgap28, Atp23, Basp1, Brsk1, Ccdc66, Cdc14b, Cdh1, Cdk5, Cdk5rap2, Ceacam2, Cep68, Cgn, Cldn11, Colq, Cops4, Cxadr, Dcaf13, Dcp2, Ddb2, Ddi2, Dph1, Dsg1a, Dsg1b,
Dsg1c, Dsg3, Dtna, Ell3, Epb41, Epb41l3, Esco2, Faap20, Flrt3, Foxa2, Gjb2, Gnpat, Gpr142, Gpr143, Gtf2f1, Hcar2, Hoxc5, Hoxd4, Ifi30, Ip6k2, Magi1, Marcks, Mcmbp, Mef2b, Mios,
Mpp7, Mrpl46, Mrps18b, Nacc1, Nampt, Ncaph2, Nfia, Nlgn3, Nudt9, Osbp, P2rx4, Pak6, Pard6b, Pdgfra, Pdpn, Ppp1r13l, Psen1, Ptprj, Ptprk, Puf60, Pym1, Rab23, Rad51c, Rgs19, Rrp7a,
Scn8a, Smc5, Tcaf2, Tes, Tiam1, Tjp3, Trp53bp2, Tspan1, Tspan15, Wdfy1, Yap1

Genes annotated directly: located in, IEA; ISO (73):
Fblim1, Mfap3l, Dsp, Micall1, Amot, Pkp4, Pard3b, Ctnna1, F11r, Cdh2, Abcc1, Cdh6, Wdr1, Scrib, Dsc3, Smagp, Plekha7, Crb3, Egfr, Slco4a1, Cldn3, Neu1, Slit3, Slc7a2, Slc16a1,
Epb41l2, Tbc1d24, Cldn9, Plekhg6, Gid8, Magi3, Patj, Pak4, Cgnl1, Irf2, Lpp, Nhsl3, Clca2, Ager, Mlkl, Lnx1, Slc9a2, Dpep1, Pals1, Itgb4, Cldn7, Pcdh7, Marveld2, Jup, Cldn2,
Dsg2, Pkp3, Slc2a12, Hycc2, Nhs, Chrnb4, Gjb4, Lsr, Iqgap1, Ccdc85c, Popdc1, Cdc42se1, Gjb3, Arvcf, Cdh17, Vasp, 2310030G06Rik, Gjb6, Epha2, Pcdh1, Fermt2, Cdh3, Slc16a10

Genes annotated directly: located in, IEA (18):
- Cask (calcium/calmodulin dependent serine protein kinase)
- Bmpr2 (bone morphogenetic protein receptor type 2)
- Strn (striatin, calmodulin binding protein)
- Psd (pleckstrin and Sec7 domain containing)
- Ctnnd2 (catenin delta 2)
- Xirp1 (xin actin-binding repeat containing 1)
- Lama1 (laminin, alpha 1)
- Psd4 (pleckstrin and Sec7 domain containing 4)
- Adgrb1 (adhesion G protein-coupled receptor B1)
- Itga5 (integrin alpha 5 (fibronectin receptor alpha))
- Psd3 (pleckstrin and Sec7 domain containing 3)
- Psd2 (pleckstrin and Sec7 domain containing 2)
- Xirp2 (xin actin-binding repeat containing 2)
- Apc (APC, WNT signaling pathway regulator)
- Sptbn2 (spectrin beta, non-erythrocytic 2)
- Add1 (adducin 1)
- Clmp (CXADR-like membrane protein)
- Limk1 (LIM domain kinase 1)

Genes annotated directly: is active in, IBA (13):
Sptan1, Spta1, Actn3, Ptpn5, Sptbn1, Igsf21, Iqschfp, Actn2, Actn4, Sptbn5, Sptb, Schip1, Eppk1

Genes annotated directly: located in, ISS; IEA; ISO (8):
- Fermt1 (fermitin family member 1)
- Src (src proto-oncogene, non-receptor tyrosine kinase)
- Dlg5 (discs large MAGUK scaffold protein 5)
- Erbin (Erbb2 interacting protein)
- Cpne3 (copine III)
- Ctnnb1 (catenin beta 1)
- Tbc1d2 (TBC1 domain family, member 2)
- Ccdc88c (coiled-coil domain containing 88C)
